GO term: regulation of canonical NF-kappaB signal transduction
Species: Danio rerio
Database: Gene Ontology annotations
Description: Any process that modulates the canonical NF-kappaB signaling cascade.
Identifier: GO:0043122
Synonyms: regulation of I-kappaB kinase/NF-kappaB cascade; regulation of I-kappaB kinase/NF-kappaB signaling
Parent terms: is a regulation of intracellular signal transduction
Regulates: regulates canonical NF-kappaB signal transduction
Child terms with annotated genes: positive regulation of canonical NF-kappaB signal transduction (33); negative regulation of canonical NF-kappaB signal transduction (10)
Aspect: biological process
Evidence codes: IBA biological aspect of ancestor; IEA electronic annotation; ISS sequence or structural similarity

Genes annotated directly (4):
- si:ch211-153b23.7 (si:ch211-153b23.7): involved in, IEA
- tnip2 (TNFAIP3 interacting protein 2): involved in, IEA
- traf6 (TNF receptor-associated factor 6): involved in, IEA; IBA
- ufl1 (UFM1-specific ligase 1): involved in, ISS

Genes annotated directly: involved in, IBA (7):
- ppm1ab (protein phosphatase, Mg2+/Mn2+ dependent, 1Ab)
- optn (optineurin)
- traf5 (Tnf receptor-associated factor 5)
- ppm1aa (protein phosphatase, Mg2+/Mn2+ dependent, 1Aa)
- traf1 (TNF receptor-associated factor 1)
- cpne1 (copine I)
- ppm1bb (protein phosphatase, Mg2+/Mn2+ dependent, 1Bb)

Further genes annotated to more specific terms (42):
- akap13b (A-kinase anchoring protein 13b)
- brd4 (bromodomain containing 4)
- card14 (caspase recruitment domain family, member 14)
- card9 (caspase recruitment domain family, member 9)
- chuk (component of inhibitor of nuclear factor kappa B kinase complex)
- edar (ectodysplasin A receptor)
- gapdh (glyceraldehyde-3-phosphate dehydrogenase)
- ikbkb (inhibitor of nuclear factor kappa B kinase subunit beta)
- ikbkg (inhibitor of nuclear factor kappa B kinase regulatory subunit gamma)
- irak1 (interleukin 1 receptor associated kinase 1)
- irak1bp1 (interleukin 1 receptor associated kinase 1 binding protein 1)
- irak3 (interleukin 1 receptor associated kinase 3)
- lurap1l (leucine rich adaptor protein 1 like)
- map3k7 (mitogen-activated protein kinase kinase kinase 7)
- mtdhb (metadherin b)
- myd88 (MYD88 innate immune signal transduction adaptor)
- nfkbiaa (nuclear factor of kappa light polypeptide gene enhancer in B-cells inhibitor, alpha a)
- nfkbil1 (nuclear factor of kappa light polypeptide gene enhancer in B-cells inhibitor-like 1)
- nkiras1 (NFKB inhibitor interacting Ras-like 1)
- nkiras2 (NFKB inhibitor interacting Ras-like 2)
- nlrx1 (NLR family member X1)
- nod1 (nucleotide-binding oligomerization domain containing 1)
- otud7b (OTU deubiquitinase 7B)
- prkcbb (protein kinase C, beta b)
- ror1 (receptor tyrosine kinase-like orphan receptor 1)
- sharpin (SHANK-associated RH domain interacting protein)
- shrprbck1r (sharpin and rbck1 related)
- si:ch211-158d24.4 (si:ch211-158d24.4)
- siva1 (SIVA1, apoptosis-inducing factor)
- tab2 (TGF-beta activated kinase 1 (MAP3K7) binding protein 2)
- terf2ip (telomeric repeat binding factor 2, interacting protein)
- tifa (TRAF interacting protein with forkhead associated domain)
- tirap (toll-interleukin 1 receptor (TIR) domain containing adaptor protein)
- tnfaip3 (tumor necrosis factor, alpha-induced protein 3)
- tnfb (tumor necrosis factor b (TNF superfamily, member 2))
- tnfrsf19 (tumor necrosis factor receptor superfamily, member 19)
- tradd (tnfrsf1a-associated via death domain)
- traf2a (Tnf receptor-associated factor 2a)
- traf2b (Tnf receptor-associated factor 2b)
- traf3ip2l (TRAF3 interacting protein 2-like)
- trim62.1 (tripartite motif containing 62, tandem duplicate 1)
- zgc:113184 (zgc:113184)
